Organism: Bos taurus
Source: Gene Ontology annotations
Aspect: biological process
Evidence codes: IEA electronic annotation; ISS sequence or structural similarity

Genes annotated directly (2):
- GJA1 (gap junction protein alpha 1): involved in, ISS
- SLC25A41 (solute carrier family 25 member 41): involved in, ISS

Genes annotated directly: involved in, IEA (5):
- SLC25A42 (solute carrier family 25 member 42)
- ABCC6 (ATP binding cassette subfamily C member 6)
- CALHM3 (calcium homeostasis modulator 3)
- SLC25A25 (solute carrier family 25 member 25)
- CALHM1 (calcium homeostasis modulator 1)

Further genes annotated to more specific terms (13):
CALHM2, CALHM5, A0A3Q1ME66, CALHM4, LOC530689, ANKH, SLC17A9, SLC25A4, SLC25A24, SLC25A6, SLC25A31, SLC25A5, CALHM6

GO term: ATP transport
The directed movement of ATP, adenosine triphosphate, into, out of or within a cell, or between cells, by means of some agent such as a transporter or pore.
Identifier: GO:0015867
Parent terms: is a purine ribonucleotide transport; is a adenine nucleotide transport
Child terms with annotated genes: ATP export (8); mitochondrial ATP transmembrane transport (8)
